Organism: Homo sapiens
Source: Harmonizome dataset GO Biological Process Annotations 2023
Set type: biological process
Association: gene-biological process associations from curated gene annotations
Measurement: association by literature curation

Genes (29):
RPE65, AKR1C1, AKR1C3, DHRS3, NAPEPLD, ALDH1A1, LRP8, LRAT, RDH10, ADH1B, LRP2, RARRES2, ADH7, AKR1B1, LRP1, RDH5, BCO1, AKR1B10, ADH4, ALDH3A2, CYP4V2, ABCA4, AWAT2, RDH12, E2F1,
PLB1, AKR1C4, RDH11, PECR

Gene set: diterpenoid metabolic process
The chemical reactions and pathways involving diterpenoid compounds, terpenoids with four isoprene units. (Gene Ontology, GO_0016101)
Link: http://amigo.geneontology.org/amigo/term/GO_0016101
